# diabetes mellitus, type 1;

Organism: Homo sapiens
Source: Harmonizome dataset GAD Gene-Disease Associations
Set type: disease
Association: gene-disease associations curated from genetic association studies
Measurement: genetic association by data aggregation from genome-wide association and other genetic association studies

Genes (37):
ABO BTNL2 CFB CLIC1 CTLA4 EGFL8 HLA-A HLA-B HLA-C HLA-DPA1 HLA-DQA1 HLA-DQB1 HLA-DRB1 KIR2DL1 KIR2DL2 KIR2DL3 KIR2DL5A KIR2DL5B KIR2DS1 KIR2DS3 KIR2DS4 KIR2DS5 KIR3DL1 KIR3DS1 LTA
LY6G5B MICA MPIG6B MSH5 NCR3 NELFE NFKBIL1 NOTCH4 SPP1 TNF TNXB VWA7
